microRNA set: NFIL3
Species: Homo sapiens
Database: miEAA, NPInter mature

microRNAs (71):
hsa-miR-548n hsa-miR-369-3p hsa-miR-7-1-3p hsa-miR-409-3p hsa-miR-145-3p hsa-miR-499a-3p hsa-miR-767-3p hsa-miR-345-5p hsa-miR-570-3p hsa-miR-3161 hsa-miR-603 hsa-miR-4310 hsa-miR-33a-3p hsa-miR-513a-3p hsa-miR-548p hsa-miR-552-3p hsa-miR-128-3p hsa-miR-27b-3p hsa-miR-545-3p hsa-miR-362-3p hsa-miR-489-3p hsa-miR-190a-5p hsa-miR-103a-2-5p hsa-miR-4267 hsa-miR-148b-3p
hsa-miR-365a-3p hsa-miR-105-3p hsa-miR-641 hsa-miR-199b-3p hsa-miR-16-2-3p hsa-miR-340-3p hsa-miR-1269a hsa-miR-759 hsa-miR-3065-3p hsa-miR-367-3p hsa-miR-521 hsa-miR-195-3p hsa-miR-338-3p hsa-miR-607 hsa-miR-124-3p hsa-miR-1825 hsa-miR-7-2-3p hsa-miR-3133 hsa-miR-203a-3p hsa-miR-3129-5p hsa-miR-922 hsa-miR-27a-3p hsa-miR-655-3p hsa-miR-374b-3p hsa-miR-600
hsa-miR-589-3p hsa-miR-21-3p hsa-miR-1284 hsa-miR-1288-3p hsa-miR-3121-3p hsa-miR-374a-3p hsa-miR-107 hsa-miR-222-3p hsa-miR-633 hsa-miR-4255 hsa-miR-198 hsa-miR-548c-3p hsa-miR-32-3p hsa-miR-4276 hsa-miR-376b-3p hsa-miR-4291 hsa-miR-1911-3p hsa-miR-495-3p hsa-miR-329-3p hsa-miR-466 hsa-miR-199a-3p
